Organism: Homo sapiens
Source: Enrichr library Virus-Host PPI P-HIPSTer 2020
Set type: human proteins that interact, or are predicted to interact, with a virus or viral protein
Resource: http://phipster.org/

Genes (53):
ABL1 ATM BAG3 BRCA1 CBX5 CD8A CDK2 CSNK2A1 CTNNB1 CUL1 CUL3 DIAPH1 EGFR EP300 ESR1 EVL EZR FASLG FN1 GRB2 HSP90AA1 HSP90AB1 LILRB1 MSN NPM1
PAICS PSMD1 SERPINF2 SFN SQSTM1 SRC SRPK2 STAT1 STAT3 SUMO2 TAP2 TARS1 TERF1 TERF2 TK1 TP53 TRAF2 TRIB3 TRIM28 VARS1 VCAM1 VCP YWHAB YWHAE YWHAG
YWHAH YWHAQ YWHAZ

Gene set: Norovirus Hu/GII.12/CGMH38/2010/TW ORF1
